MP_ABSENT_OPTIC_VESICLE
Mus musculus, MSigDB 2026.2.Mm, Mammalian Phenotype Ontology

absence of the hollow outgrowth from the lateral aspects of the embryonic forebrain from which the retina and optic nerve develop

Exact source: MP:0006294

Members (9):
Ptch1 Rax Otx2 Elp1 Folr1 Tcof1 Six3 Dkk1 Hacd2
